microRNA set: LINC00520
Species: Homo sapiens
Database: miEAA, NPInter mature

microRNAs (1):
- hsa-miR-106a-3p
